Gene set: chromatoid body
Species: Homo sapiens
Database: Harmonizome dataset COMPARTMENTS Curated Protein Localization Evidence Scores
Description: A ribonucleoprotein complex found in the cytoplasm of male germ cells, composed of exceedingly thin filaments that are consolidated into a compact mass or into dense strands of varying thickness that branch to form an irregular network. Contains mRNAs, miRNAs, and protein components involved in miRNA processing (such as Argonaute proteins and the endonuclease Dicer) and in RNA decay (such as the decapping enzyme DCP1a and GW182). (Gene Ontology, GO_0033391)
Set type: cellular component
Association: protein-cellular component associations by integrating evidence from manual literature curation
Measurement: association by literature curation

Genes (12):
- DDX25 (DEAD-box helicase 25)
- CLOCK (clock circadian regulator)
- PIWIL1 (piwi like RNA-mediated gene silencing 1)
- PIWIL2 (piwi like RNA-mediated gene silencing 2)
- TDRD5 (tudor domain containing 5)
- TDRD6 (tudor domain containing 6)
- TDRD7 (tudor domain containing 7)
- BMAL1 (basic helix-loop-helix ARNT like 1)
- TDRD1 (tudor domain containing 1)
- DDX4 (DEAD-box helicase 4)
- MAEL (maelstrom spermatogenic transposon silencer)
- EIF4E (eukaryotic translation initiation factor 4E)
